GO term: allantoin catabolic process
Species: Schizosaccharomyces pombe
Database: Gene Ontology annotations
Description: The chemical reactions and pathways resulting in the breakdown of allantoin, (2,5-dioxo-4-imidazolidinyl)urea.
Identifier: GO:0000256
Synonyms: allantoin assimilation; allantoin breakdown; allantoin catabolism; allantoin degradation
Parent terms: is a allantoin metabolic process; is a catabolic process
Aspect: biological process
Evidence codes: IBA biological aspect of ancestor; IEA electronic annotation; ISO sequence orthology

Genes annotated directly (2):
- dal1 (ureidoglycolate hydrolase): involved in, IEA; ISO
- dal2 (allantoicase): involved in, IEA; IBA
